NMI (Homo sapiens): relations recorded in curated interaction databases

NMI interacts with ACTB (BioGRID) [PMID 35831314]; ANKRD13C-DT (IntAct/BioGRID/HPRD) [PMID 16189514, 25416956, 32296183]; AP1M1 (BioGRID) [PMID 35831314]; APEH (BioGRID) [PMID 22863883]; API5 (BioGRID) [PMID 35831314]; ASRGL1 (IntAct/BioGRID) [PMID 26186194, 28514442, 33961781]; BRAT1 (IntAct/BioGRID) [PMID 32296183]; BRCA1 (BIND/BioGRID/HPRD) [PMID 11916966]; BRD4 (IntAct) [PMID 22761572]; BRMS1 (IntAct/BioGRID) [PMID 16919237, 25416956, 30217970, 31515488]; C1orf216 (IntAct/BioGRID) [PMID 25416956]; C9orf72 (IntAct/BioGRID) [PMID 25416956]; CDKN2A (BioGRID) [PMID 23034180]; CDKN2D (BioGRID) [PMID 30217970]; CHD4 (BioGRID) [PMID 35831314]; CKB (BioGRID) [PMID 35831314]; CLIC1 (BioGRID) [PMID 35831314]; CNKSR3 (IntAct/BioGRID) [PMID 25416956]; CNOT7 (BioGRID) [PMID 30217970]; CNP (BioGRID) [PMID 26186194, 33961781]; COPS7B (IntAct/BioGRID) [PMID 25416956, 32296183]; CREBBP (IntAct) [PMID 9989503]; CYP2E1 (BioGRID) [PMID 21988832]; DCTN3 (BioGRID) [PMID 26186194]; DSTN (BioGRID) [PMID 22939629].
NMI interacts with EMILIN1 (IntAct/BioGRID/HPRD) [PMID 16189514, 25416956, 27107012]; ERN1 (BioGRID) [PMID 24936061]; EXOSC4 (BioGRID) [PMID 22863883]; EXOSC5 (BioGRID) [PMID 30217970]; FOS (BIND) [PMID 9781816]; GCSH (IntAct/BioGRID/HPRD) [PMID 16189514, 25416956, 32296183]; GFM2 (BioGRID) [PMID 35831314]; GGPS1 (BioGRID) [PMID 35831314]; GOLGA8DP (IntAct) [PMID 25416956]; GOLGA8EP (BioGRID) [PMID 25416956]; H1-10 (BioGRID) [PMID 22863883]; H1-5 (BioGRID) [PMID 22863883]; HDDC3 (IntAct/BioGRID/HPRD) [PMID 16189514, 25416956, 32296183]; HDGF (BioGRID) [PMID 35831314]; HGS (IntAct/BioGRID/HPRD) [PMID 16189514, 26871637, 32296183]; HNRNPK (BioGRID) [PMID 35831314]; HNRNPL (BioGRID) [PMID 35831314]; HNRNPU (BioGRID) [PMID 35831314]; HOXC9 (IntAct/BioGRID) [PMID 20211142]; HSPA8 (BioGRID) [PMID 25416956]; HSPH1 (BioGRID) [PMID 25088258]; IFI35 (BIND/IntAct/BioGRID/HPRD) [PMID 10950963, 25085622, 26186194, 26342464, 28514442, 32296183 and 2 more]; ILF3 (BioGRID) [PMID 35831314]; IQGAP1 (BioGRID) [PMID 35831314]; IRF7 (BioGRID) [PMID 23956435, 33761305].
NMI interacts with JAK3 (IntAct/BioGRID) [PMID 26496610]; KARS1 (IntAct) [PMID 16214168]; KAT5 (BioGRID) [PMID 17406968]; KDM1A (IntAct/BioGRID) [PMID 21516116, 23455924, 25416956]; LCA5L (IntAct/BioGRID) [PMID 25416956]; LMNA (BioGRID) [PMID 35831314]; LMNB1 (BioGRID) [PMID 35831314]; LSM4 (BIND/IntAct/BioGRID/HPRD) [PMID 15231747]; LTN1 (BioGRID) [PMID 35831314]; MAD2L1BP (IntAct/BioGRID) [PMID 25416956]; MCM4 (BioGRID) [PMID 35831314]; MCPH1 (BioGRID) [PMID 29150431]; ME1 (BioGRID) [PMID 22863883]; MOCS3 (BioGRID) [PMID 26186194]; MORF4L1 (BioGRID) [PMID 30217970]; MTMR6 (IntAct/BioGRID) [PMID 25416956]; MTMR9 (IntAct/BioGRID) [PMID 25416956, 32296183]; MYC (BIND/IntAct/BioGRID/HPRD) [PMID 8668343, 9781816, 10597290, 11916966]; MYCN (IntAct/BioGRID/HPRD) [PMID 8668343, 10597290]; MYOM3 (IntAct/BioGRID) [PMID 32296183]; NAA10 (BioGRID) [PMID 22863883]; NECAP2 (IntAct/BioGRID/HPRD) [PMID 16189514]; OXR1 (BioGRID) [PMID 22863883]; POMZP3 (IntAct/BioGRID) [PMID 21516116, 25416956]; PPP1R9B (BioGRID) [PMID 33961781].
NMI interacts with PSMA1 (IntAct/BioGRID/HPRD) [PMID 16189514]; PSMG3 (BioGRID) [PMID 22863883]; RB1 (BioGRID) [PMID 35831314]; RELA (BioGRID) [PMID 27012186]; RYBP (BioGRID) [PMID 30217970]; SARNP (BioGRID) [PMID 35831314]; SCEL (IntAct/BioGRID) [PMID 21516116, 25416956, 32296183]; SFR1 (IntAct/BioGRID) [PMID 25416956]; SH3GLB2 (BioGRID) [PMID 30217970]; SINHCAF (IntAct/BioGRID) [PMID 21516116]; SMARCB1 (BioGRID) [PMID 35831314]; SMARCC1 (BioGRID) [PMID 35831314]; SMARCC2 (BioGRID) [PMID 35831314]; SMCHD1 (BioGRID) [PMID 33961781]; SNAPC5 (IntAct/BioGRID/HPRD) [PMID 16189514, 21516116, 25416956, 32296183]; SNRPD1 (BioGRID) [PMID 35831314]; SOX10 (IntAct/BioGRID/HPRD) [PMID 16214168]; SPTAN1 (BioGRID) [PMID 35831314]; STAT1 (BIND/IntAct/BioGRID/HPRD) [PMID 9989503]; STAT3 (BIND/IntAct/BioGRID/HPRD) [PMID 9989503]; STAT4 (BIND/IntAct/HPRD) [PMID 9989503]; STAT5A (BIND/IntAct/BioGRID/HPRD) [PMID 9989503]; STAT5B (BIND/IntAct/BioGRID/HPRD) [PMID 9989503]; STAT6 (BIND/IntAct/HPRD) [PMID 9989503, 20211142]; TARS3 (IntAct/BioGRID) [PMID 26186194, 28514442, 33961781].
NMI interacts with TBCD (BioGRID) [PMID 22863883]; THAP8 (IntAct/BioGRID) [PMID 32296183]; TIGAR (BioGRID) [PMID 33961781]; TMEM276 (BioGRID) [PMID 22863883]; TOLLIP (BioGRID) [PMID 22863883]; TRAF5 (IntAct/BioGRID) [PMID 21516116, 25416956, 27107012, 32296183]; TRIM21 (BioGRID) [PMID 26342464, 33761305]; TRIM28 (BioGRID) [PMID 35831314]; TRIM67 (BioGRID) [PMID 36215168]; TRIM72 (IntAct/BioGRID) [PMID 32296183]; TRIP12 (BioGRID) [PMID 23034180]; TUBA3C (IntAct/BioGRID/HPRD) [PMID 16189514]; TUBA3D (IntAct/HPRD) [PMID 16189514]; TUBA3E (IntAct/BioGRID) [PMID 25416956, 32296183]; TXLNA (IntAct/BioGRID) [PMID 25416956, 32296183]; TXLNB (IntAct/BioGRID) [PMID 25416956, 32296183]; UBE2I (IntAct/BioGRID) [PMID 21516116, 30217970, 32296183]; VPS26A (BioGRID) [PMID 22863883]; XRCC6 (BioGRID) [PMID 35831314]; YWHAE (BioGRID) [PMID 35831314]; YWHAQ (BioGRID) [PMID 35831314]; ZFTRAF1 (BioGRID) [PMID 22863883].
NMI is in a complex with ACTB (CORUM) [PMID 17620012]; API5 (CORUM) [PMID 17620012]; BANF2 (CORUM) [PMID 17620012]; C1QBP (CORUM) [PMID 17620012]; CHD4 (CORUM) [PMID 17620012]; CKB (CORUM) [PMID 17620012]; DDX39A (CORUM) [PMID 17620012]; DPY30 (CORUM) [PMID 17620012]; EMD (CORUM) [PMID 17620012]; H1-1 (CORUM) [PMID 17620012]; H3C1 (CORUM) [PMID 17620012]; H3C10 (CORUM) [PMID 17620012]; H3C11 (CORUM) [PMID 17620012]; H3C12 (CORUM) [PMID 17620012]; H3C2 (CORUM) [PMID 17620012]; H3C3 (CORUM) [PMID 17620012]; H3C4 (CORUM) [PMID 17620012]; H3C6 (CORUM) [PMID 17620012]; H3C7 (CORUM) [PMID 17620012]; H3C8 (CORUM) [PMID 17620012]; HDAC1 (CORUM) [PMID 17620012]; HDAC3 (CORUM) [PMID 17620012]; HDGF (CORUM) [PMID 17620012]; HNRNPK (CORUM) [PMID 17620012]; HNRNPL (CORUM) [PMID 17620012].
NMI is in a complex with HNRNPU (CORUM) [PMID 17620012]; IFI35 (CORUM) [PMID 10950963]; ILF3 (CORUM) [PMID 17620012]; IQGAP1 (CORUM) [PMID 17620012]; LEMD3 (CORUM) [PMID 17620012]; LMNA (CORUM) [PMID 17620012]; LMNB1 (CORUM) [PMID 17620012]; LSM8 (CORUM) [PMID 17620012]; MCM2 (CORUM) [PMID 17620012]; MCM4 (CORUM) [PMID 17620012]; MCM6 (CORUM) [PMID 17620012]; MED4 (CORUM) [PMID 17620012]; PDCD4 (CORUM) [PMID 17620012]; POLR1B (CORUM) [PMID 15558034]; RB1 (CORUM) [PMID 17620012]; RBL1 (CORUM) [PMID 17620012]; RBL2 (CORUM) [PMID 17620012]; RCOR1 (CORUM) [PMID 17620012]; RRN3 (CORUM) [PMID 15558034]; SAP130 (CORUM) [PMID 17620012]; SAP18 (CORUM) [PMID 17620012]; SMARCB1 (CORUM) [PMID 17620012]; SMARCC1 (CORUM) [PMID 17620012]; SMARCC2 (CORUM) [PMID 17620012]; SNRPD1 (CORUM) [PMID 17620012].
NMI is in a complex with SPTAN1 (CORUM) [PMID 17620012]; TBL1XR1 (CORUM) [PMID 17620012]; TBL1Y (CORUM) [PMID 17620012]; THRA (CORUM) [PMID 17620012]; TRIM28 (CORUM) [PMID 17620012]; YWHAE (CORUM) [PMID 17620012]; YWHAQ (CORUM) [PMID 17620012].